Disease: neurodevelopmental disorder with hypotonia, microcephaly, and seizures
Species: Homo sapiens
Database: GenCC gene-disease validity submissions
Identifier: MONDO:0030025

Genes (1):
- ADARB1 (adenosine deaminase RNA specific B1): moderate (autosomal recessive, Ambry Genetics); strong (autosomal recessive, Labcorp Genetics (formerly Invitae)) PMID:32719099; limited (autosomal recessive, G2P) PMID:32220291; strong (autosomal recessive, PanelApp Australia) PMID:32220291 PMID:32719099
